GO term: respiratory chain complex IV assembly
Species: Xenopus laevis
Database: Gene Ontology annotations
Description: The aggregation, arrangement and bonding together of a set of components to form respiratory chain complex IV (also known as cytochrome c oxidase), the terminal member of the respiratory chain of the mitochondrion and some aerobic bacteria. Cytochrome c oxidases are multi-subunit enzymes containing from 13 subunits in the mammalian mitochondrial form to 3-4 subunits in the bacterial forms.
Identifier: GO:0008535
Synonyms: cytochrome c oxidase complex assembly
Parent terms: is a cytochrome complex assembly
Child terms with annotated genes: mitochondrial respiratory chain complex IV assembly (3)
Aspect: biological process
Evidence codes: IEA electronic annotation

Genes annotated directly (3):
- coa6.L (cytochrome c oxidase assembly factor 6 L homeolog): acts upstream of or within, IEA
- sco1.L (synthesis of cytochrome C oxidase 1 L homeolog): acts upstream of or within, IEA
- sco2.S (synthesis of cytochrome C oxidase 2 S homeolog): acts upstream of or within, IEA

Further genes annotated to more specific terms (3):
pet100.L, coa3.L, cox20.L
